microRNA set: GTP-dependent protein kinase activity (GO:0034211)
Species: Rattus norvegicus
Database: miEAA, GO Annotations indirect mature

microRNAs (1):
- rno-miR-9a-5p
